# Overactive Bladder

Organism: Homo sapiens
Source: Harmonizome dataset DisGeNET Gene-Disease Associations
Set type: disease
Association: gene-disease associations curated from genetic association studies
Measurement: genetic association by data aggregation from genome-wide association and other genetic association studies

Genes (62):
GNRHR, BDKRB1, LOC101060233, OPN1MW2, EDN1, ABCB1, KITLG, ITPR3, TPM3, INSRR, SLC17A9, ARHGEF2, MYO5A, UPK1B, TRIM21, NEFL, GJA1, PSAT1, NTRK1, CXCL10, BDNF, OPN1MW, SLC2A4RG, TRPC6, SUFU,
NPEPPS, CRH, NRG1, BRD1, ICAM1, CRP, ADCYAP1, PRKCD, PROS1, ITPR1, TAC1, IL6, NQO1, WAS, VEGFA, AKT1, TACR1, TRPA1, KLK3, MYLK, DMD, MDFIC, IL1A, CD68, GJA5,
SLC6A3, TRPV1, BEST1, KCNMA1, HSPG2, TEK, NGF, P2RY12, RO60, ROCK2, ADRB3, PLAG1

Link: https://www.disgenet.org/browser/0/1/0/C0878773
